Organism: Homo sapiens
Source: DSigDB
Evidence: ChEMBL activity

Targets (1):
- HSD17B10 (hydroxysteroid 17-beta dehydrogenase 10): Potency 25118.9 nM

Compound: CARBAZOLE
